Organism: Homo sapiens
Source: miEAA, miRPathDB Reactome mature

microRNAs (30):
- hsa-miR-124-3p
- hsa-miR-125a-5p
- hsa-miR-1268a
- hsa-miR-1268b
- hsa-miR-143-3p
- hsa-miR-145-5p
- hsa-miR-146a-5p
- hsa-miR-146b-5p
- hsa-miR-181a-5p
- hsa-miR-193a-3p
- hsa-miR-194-5p
- hsa-miR-199a-5p
- hsa-miR-200a-3p
- hsa-miR-200b-3p
- hsa-miR-200c-3p
- hsa-miR-205-5p
- hsa-miR-22-3p
- hsa-miR-27a-3p
- hsa-miR-27b-3p
- hsa-miR-2861
- hsa-miR-301a-5p
- hsa-miR-3143
- hsa-miR-365a-3p
- hsa-miR-429
- hsa-miR-433-3p
- hsa-miR-4632-3p
- hsa-miR-543
- hsa-miR-585-3p
- hsa-miR-7109-3p
- hsa-miR-96-3p

microRNA set: SHC1 events in ERBB2 signaling
